Gene group: Toll receptors (TLR)
Species: Drosophila melanogaster
Database: FlyBase gene groups
Identifier: FBgg0001051
Parent terms: subgroup of Transmembrane receptors (TM-R)

Members (9):
Toll-6, Tl, Tehao, 18w, Toll-4, MstProx, Toll-7, Toll-9, Tollo
